Organism: Homo sapiens
Source: Harmonizome dataset HMDB Metabolites of Enzymes
Set type: metabolite
Association: protein-metabolite associations by manual literature curation
Measurement: association by literature curation

Genes (34):
LPL, APOA4, LIPG, CPT1A, MOGAT1, PNPLA3, MOGAT3, CPT2, PNLIP, P4HB, APOB, MTTP, PNPLA4, CEL, CPT1B, DGAT2, PNLIPRP1, APOC3, CD36, LIPC, MOGAT2, LIPA, MGLL, LIPE, DGAT1,
PNLIPRP2, SLC27A1, APOA5, PLB1, APOA1, APOE, CETP, CES1, LIPF

Set: TG(18:4(6Z,9Z,12Z,15Z)/20:4(5Z,8Z,11Z,14Z)/22:6(4Z,7Z,10Z,13Z,16Z,19Z))
Link: http://www.hmdb.ca/metabolites/HMDB55475
